Organism: Mus musculus
Source: miEAA, miRTarBase mature

microRNAs (2):
mmu-miR-743a-3p, mmu-miR-743b-3p

microRNA set: Astn2
